chordate embryonic development
Homo sapiens, Harmonizome dataset GO Biological Process Annotations 2015

The process whose specific outcome is the progression of the embryo over time, from zygote formation through a stage including a notochord and neural tube until birth or egg hatching. (Gene Ontology, GO_0043009)

Link: http://amigo.geneontology.org/amigo/term/GO:0043009
Set type: biological process

Genes (219):
YBX3, SOX8, RUNX1, KAT2A, GATA1, TGFBR2, PLCG1, MTSS1, INSL3, VEZT, PTPRR, CENPU, GRHL2, MBD3, CCNK, GNA13, PITPNB, DAB2, BCL2L11, SMAD3, HINFP, COPS3, SCO2, NOTCH1, GDF3,
FOXC1, ALKBH1, SMO, EPB41L5, GRIN2B, GNA12, CERT1, C2CD3, TCTN1, ACVR1B, EIF2S2, WNT9B, UBR3, SP2, OCRL, COQ7, ADD1, TGFBR1, RIC8A, ZBTB18, HSD17B2, TERF2, RRN3, MBNL1, SPEG,
APOB, MYH6, GATA6, TIE1, RDH10, APBA3, SMAD2, BTF3, MSH2, CCNB2, KLF1, C6, FOSL1, XRCC4, EDNRA, ADAR, MECOM, CRIPTO, FLVCR1, SLC30A1, NCKAP1, MAFG, LMX1B, KLF2, LY6E,
STIL, TBX3, ICMT, SLC34A2, HES3, HAND2, CCNB1, HCN4, HHEX, XRCC2, FLCN, MYH9, DUSP3, RBBP6, TAPT1, DSC3, PDGFRA, SMAD4, WDR19, ENDOG, PCGF2, TANC2, AXIN1, ANGPT1, SIN3A,
CCM2, RXRB, ZFP42, C5, MIB1, LIMS1, KDM6A, AMOT, EIF4E2, JAG2, CHD8, SRSF1, RPA1, PYGO2, MGAT1, TWIST1, BMP2, LIG4, ADAM10, MSX1, GLI2, TP53, BCL2L1, SEC24D, GATA3,
DDX5, RPGRIP1L, ERCC2, ZMIZ1, ANKRD11, SOX18, MRTFB, SOX5, EPN2, BMPR1A, SYVN1, NLRP5, SLIT2, FGFR1, ETNK2, FUT8, CHD7, PITX2, INPP5B, GLI3, BRCA1, EGFL8, FOXD3, FOXA2, RESP18,
EDN1, YBX1, SOX10, ATP7A, WNT7B, VEGFA, ITGB1, ZFPM2, GJA1, HEG1, TSHZ3, PCNT, RARRES2, TPM1, CTNNB1, MYH10, NOG, PTCH1, MAN2A1, GATAD2A, MAFF, WNT3A, TMEM100, KIDINS220, TGFB3,
NOTCH2, FOXF1, POLE, OOEP, MYB, GATA4, ACVR1, KEAP1, NMT1, UBE2A, WDTC1, RCN1, UBE2B, APBA1, GABPA, APBA2, ELL, INPP5K, FGFR2, GJB3, RNASEH2B, KDM1A, USP9X, MAPK8IP3, PKD1,
B9D1, ZFAND5, ARNT2, PEG3, PDGFRB, SOX6, BRK1, MYO1E, SYF2, EMX1, ACVRL1, IHH, EPN1, RXRA, PLOD3, TAB1, ZNF335, RTCB, NOS3
